ceramide 1-phosphate transfer activity
Caenorhabditis elegans, Gene Ontology annotations

Removes a ceramide 1-phosphate from a membrane or a monolayer lipid particle, transports it through the aqueous phase while protected in a hydrophobic pocket, and brings it to an acceptor membrane or lipid particle.

Identifier: GO:1902388
Synonyms: ceramide 1-phosphate carrier activity
Parent terms: is a phospholipid transfer activity; is a ceramide transfer activity
Aspect: molecular function
Evidence codes: IBA biological aspect of ancestor

Genes annotated directly (3):
- Y82E9BR.14 (Glycolipid transfer protein domain-containing protein): enables, IBA
- tag-296 (Glycolipid transfer protein domain-containing protein): enables, IBA
- K08E4.2 (Glycolipid transfer protein domain-containing protein): enables, IBA
